Set: PMC5842026-mmc4.xlsx-tfbs 72H up-Factor Name
Species: Homo sapiens
Database: Enrichr library Rummagene signatures
Study: PMC5842026
Set type: gene sets mined from supplementary tables of open-access papers
Resource: https://rummagene.com/

Labelled up (35):
- ATF3 (activating transcription factor 3)
- BCL6 (BCL6 transcription repressor)
- E2F2 (E2F transcription factor 2)
- EGR1 (early growth response 1)
- EGR3 (early growth response 3)
- EPAS1 (endothelial PAS domain protein 1)
- FLI1 (Fli-1 proto-oncogene, ETS transcription factor)
- GRHL1 (grainyhead like transcription factor 1)
- GTF2I (general transcription factor IIi)
- GTF2IRD1 (GTF2I repeat domain containing 1)
- HES1 (hes family bHLH transcription factor 1)
- HIC1 (HIC ZBTB transcriptional repressor 1)
- HIF1A (hypoxia inducible factor 1 subunit alpha)
- IRF9 (interferon regulatory factor 9)
- JUN (Jun proto-oncogene, AP-1 transcription factor subunit)
- JUNB (JunB proto-oncogene, AP-1 transcription factor subunit)
- KLF3 (KLF transcription factor 3)
- MAF (MAF bZIP transcription factor)
- MAFG (MAF bZIP transcription factor G)
- MYBL1 (MYB proto-oncogene like 1)
- NFE2L2 (NFE2 like bZIP transcription factor 2)
- NFIX (nuclear factor I X)
- NFKB1 (nuclear factor kappa B subunit 1)
- NR4A2 (nuclear receptor subfamily 4 group A member 2)
- PLAG1 (PLAG1 zinc finger)
- POU2F1 (POU class 2 homeobox 1)
- REST (RE1 silencing transcription factor)
- RFX1 (regulatory factor X1)
- SMAD5 (SMAD family member 5)
- STAT3 (signal transducer and activator of transcription 3)
- STAT4 (signal transducer and activator of transcription 4)
- TP53 (tumor protein p53)
- XBP1 (X-box binding protein 1)
- ZBTB14 (zinc finger and BTB domain containing 14)
- ZNF219 (zinc finger protein 219)
